Zonisamide
Homo sapiens, Enrichr library MAGMA Drugs and Diseases

Set type: genes mapped to variants associated with a trait
Resource: https://github.com/nybell/drugsets/tree/main/DATA/GENESETS

Genes (37):
- AQP4 (aquaporin 4)
- CA1 (carbonic anhydrase 1)
- CA10 (carbonic anhydrase 10 (inactive))
- CA11 (carbonic anhydrase 11 (inactive))
- CA12 (carbonic anhydrase 12)
- CA13 (carbonic anhydrase 13)
- CA14 (carbonic anhydrase 14)
- CA2 (carbonic anhydrase 2)
- CA3 (carbonic anhydrase 3)
- CA4 (carbonic anhydrase 4)
- CA5A (carbonic anhydrase 5A)
- CA5B (carbonic anhydrase 5B)
- CA6 (carbonic anhydrase 6)
- CA7 (carbonic anhydrase 7)
- CA8 (carbonic anhydrase 8 (inactive))
- CA9 (carbonic anhydrase 9)
- CACNA1G (calcium voltage-gated channel subunit alpha1 G)
- CACNA1H (calcium voltage-gated channel subunit alpha1 H)
- CACNA1I (calcium voltage-gated channel subunit alpha1 I)
- CYP3A4 (cytochrome P450 family 3 subfamily A member 4)
- HLA-A (major histocompatibility complex, class I, A)
- MAOA (monoamine oxidase A)
- MAOB (monoamine oxidase B)
- SCN10A (sodium voltage-gated channel alpha subunit 10)
- SCN11A (sodium voltage-gated channel alpha subunit 11)
- SCN1A (sodium voltage-gated channel alpha subunit 1)
- SCN1B (sodium voltage-gated channel beta subunit 1)
- SCN2A (sodium voltage-gated channel alpha subunit 2)
- SCN2B (sodium voltage-gated channel beta subunit 2)
- SCN3A (sodium voltage-gated channel alpha subunit 3)
- SCN3B (sodium voltage-gated channel beta subunit 3)
- SCN4A (sodium voltage-gated channel alpha subunit 4)
- SCN4B (sodium voltage-gated channel beta subunit 4)
- SCN5A (sodium voltage-gated channel alpha subunit 5)
- SCN7A (sodium voltage-gated channel alpha subunit 7)
- SCN8A (sodium voltage-gated channel alpha subunit 8)
- SCN9A (sodium voltage-gated channel alpha subunit 9)
